Organism: Rattus norvegicus
Source: Gene Ontology annotations
Aspect: biological process
Evidence codes: ISO sequence orthology

Genes annotated directly (1):
- Jak2 (Janus kinase 2): acts upstream of or within, ISO

GO term: symbiont-induced defense-related programmed cell death
Cell death resulting from activation of endogenous cellular processes after interaction with a symbiont (defined as the smaller of two, or more, organisms engaged in symbiosis, a close interaction encompassing mutualism through parasitism). This can be triggered by direct interaction with the organism, for example, contact with penetrating hyphae of a fungus; or an indirect interaction such as symbiont-secreted molecules.
Identifier: GO:0034050
Synonyms: host programmed cell death induced by symbiont; programmed cell death induced by symbiont
Parent terms: is a programmed cell death; is a defense response to symbiont
